INPP5J (Homo sapiens): relations recorded in curated interaction databases

INPP5J interacts with CDC23 (IntAct/BioGRID) [PMID 25416956]; CEP70 (IntAct/BioGRID) [PMID 32296183]; DNAJA3 (IntAct/BioGRID) [PMID 25416956]; EFHC2 (IntAct/BioGRID) [PMID 32296183]; EPS8 (IntAct/BioGRID) [PMID 25416956]; FXR2 (IntAct/BioGRID) [PMID 32296183]; GOLGA2 (IntAct/BioGRID) [PMID 25416956, 32296183]; HSF2BP (IntAct/BioGRID) [PMID 32296183]; MEOX1 (IntAct/BioGRID) [PMID 32296183]; MEOX2 (BioGRID) [PMID 32296183]; PELI1 (IntAct/BioGRID) [PMID 32296183]; PICK1 (IntAct/BioGRID) [PMID 32296183]; PRKAR1B (IntAct/BioGRID) [PMID 32296183]; PSME3 (IntAct/BioGRID) [PMID 32296183]; RINT1 (IntAct/BioGRID) [PMID 32296183]; TLE5 (IntAct/BioGRID) [PMID 32296183]; TRIM27 (IntAct/BioGRID) [PMID 25416956]; TRIM54 (IntAct/BioGRID) [PMID 25416956, 32296183].